PMC2756331__F1
Homo sapiens, Harmonizome dataset PFOCR Pathway Figure Associations 2024

Trk receptor tyrosine kinases and major signal transduction pathways (Pathway Figure Optical Character Recognition, )

Study: PMC2756331
Link: https://pfocr.wikipathways.org/figures/PMC2756331__F1.html
Set type: pathway
Association: protein-pathway associations extracted from figures in published literature
Measurement: association by literature curation

Genes (10):
BAD, BDNF, CDC42, FRS2, GRB2, GSK3A, NGF, NTS, PDK1, RHO
